Organism: Xenopus laevis
Source: Alliance of Genome Resources disease annotations
Evidence codes: IEA electronic annotation

Associated genes (2):
- aldob.S (aldolase, fructose-bisphosphate B S homeolog): implicated via orthology, IEA based on ALDOB (Hsa)
- aldob.L (aldolase, fructose-bisphosphate B L homeolog): implicated via orthology, IEA based on ALDOB (Hsa)

Disease: hereditary fructose intolerance syndrome
A carbohydrate metabolic disorder characterized by recurrent vomiting, abdominal pain, and hypoglycemia that may be fatal after introduction of fructose or sucrose to the diet that has material basis in homozygous or compound heterozygous mutation in the aldolase B gene (ALDOB) on chromosome 9q31.
Identifier: DOID:9869
Synonyms: ALDOB deficiencies; ALDOB Deficiency; ALDOB-RELATED CONDITION; aldolase B deficiencies; Aldolase B Deficiency; fructosaemia
Parent terms: is a syndrome; is a Fructose Metabolism, Inborn Errors
